Organism: Homo sapiens
Source: Harmonizome dataset TargetScan Predicted Nonconserved microRNA Targets
Set type: microRNA
Association: target gene-microRNA associations predicted using nonconserved miRNA seed sequences
Measurement: association by computational motif search

Genes (417):
OXCT1, PRKCD, HRH2, MFHAS1, CCDC148, ARAP2, NSMCE3, SEC31A, GABRA4, AGAP1, TMEM132C, RBM41, VPS35L, ATPSCKMT, STAG3, MAP7, PLEKHA3, ACKR5, ZCCHC18, TNFAIP8L2-SCNM1, SCNM1, FHOD3, PKIB, SRD5A2, OPHN1,
TTPA, CHL1, ST8SIA1, ARL6IP6, TMEM223, POFUT4, CLOCK, RHOU, OSBPL6, DDX52, NUMB, CDH19, ADGRF4, SOWAHA, AIFM1, PRKCH, ENTREP1, MEIS2, ZNF692, CDC7, YIPF4, DCPH1, SPAG17, ATF1, KLB,
SCN1A, PAH, OR4N4, TM2D3, STAG3L4, RGS21, HSF5, C1QTNF1, SUN1, H3-3B, ZNF680, FAM174B, OTOGL, SLC24A2, SOX7, AGTR1, S100Z, DDX54, GPI, CTSS, PTGER3, GJB6, FBXO24, NECTIN1, MORN4,
RAB20, GOLPH3L, EIF2B5, NOS3, GHDC, SLC5A9, UBXN10, MAP3K20, POFUT3, CES1, KCNC2, TRDMT1, NEK11, GPATCH4, CCDC51, CALCOCO2, NR2C2, HEPH, KCNK5, GABRE, CASP4, UBE2E3, ZNF397, CTBP1, ZBTB22,
SEPSECS, CYP4F11, ANGPTL7, KIF3A, CAPN14, RBM5, UBR5, ZNF326, TRAK2, LRIG2, SALL4, CD200R1, UTP15, TBC1D5, RBM4, SLC25A13, PIEZO2, QRSL1, DENND6A, DPF2, SUMF1, PLGLB1, XCR1, RALB, R3HDM2,
LAMTOR3, NRIP2, ZDHHC23, ST14, FAM228B, HIF1AN, ATAT1, CBX7, PLRG1, GSTM2, GSTM1, FGD6, KLHL4, TIPE2, SIRPA, PLGLB2, CCKAR, SALL2, CABP7, FLJ44635, RPAP1, ANTXR2, FUT1, CLTCL1, NUAK1,
CCNYL1, GRK4, CRKL, MAP3K8, PPP1R3B, FAM110D, ICAM1, CCDC69, NKPD1, TAF5L, ZFP30, NXPE3, COPA, TPK1, AIDA, PITPNB, AK9, MYO16, SYCP1, KIAA1549, AGO2, HPSE, DNM1L, MFRP, TRIM41,
HS3ST4, LMAN2L, RGS5, MLPH, MTRNR2L1, COG5, MIA3, SPINT1, VAX1, FLRT3, GNB2, SAA2, SYK, SRPK1, ZNF664, GNA15, CHMP4C, TMEM123, CERCAM, FAM163A, CYB5R5, TAFA4, SPANXN3, PIK3CD, WWC2,
PHF8, GTSF1L, PSAPL1, BPTF, SLC35D4, SACK1E, GOLGA6L10, POU4F1, TPM3, PATZ1, MLF2, SAYSD1, NCOA6, FADS2, MUC13, ANAPC11, NAGPA, GDF2, KLHL3, SVIP, CAVIN3, CD6, MACO1, SLC25A19, STAG1,
PDZD4, SNPH, PFKFB3, EPHA1, MTO1, MAGIX, VEPH1, SAMD9, SLC31A1, TGFBR2, HNRNPDL, RTN3, DACH2, HECTD4, CCDC78, GYPE, ADGRF2P, WIPF3, SLAMF8, GABRD, CCM2, ATP6V0A1, NUTM1, LAPTM4A, DNAJC13,
MRPL10, ARMC8, POGZ, ATG7, DHFR, NIPA2, CHORDC1, PSMF1, YPEL1, POLK, KRT74, CRIPT, GPR161, RNASEH2C, SLC7A14, SMIM21, UBL4A, SPDYE3, RGS4, TMEM243, KRTAP10-9, FAM204A, GSPT2, PGLS, UNC5D,
RMDN1, MMP14, PIGN, PAK1, DNALI1, CFL2, PEX12, PHLDB1, SZT2, PUDP, SGCD, TMEM209, BEND2, MARF1, PEA15, S100PBP, SLC1A1, TRIM65, NINL, PLPPR1, STK17B, RALGDS, KBTBD12, SLC15A4, TGFBI,
PMP2, NCAPG, CYTH4, SMYD1, RPGR, MRC1, IL31, SULT2A1, ZCCHC10, CPA4, EXOC7, GIT2, MSTO1, PDE8B, LRCH1, MARCHF2, EXOSC5, NOL6, PRPF4, FLG2, RIN3, KRTAP10-2, DRC1, WDR76, PHKA2,
KDM8, SACS, SLC52A2, MEN1, CMTM3, TRIM68, STK16, POLR1G, PPM1A, SMAD1, EXOC3L4, SLC39A8, C20orf203, MFAP3, LRRC4, L3MBTL3, CFAP300, FLG, PRKAR2A, BCOR, CLLU1, WWOX, ZNF200, AZI2, KDM5D,
SLC18A2, TTC29, PDE4B, SPRYD7, SMYD4, STMN3, PKD2, SNUPN, POC1A, HPCAL4, SLC17A8, CDC42BPA, FAM20C, CPE, VSTM4, MGST3, SLC30A4, SNX29, CCDC7, EDA, ZNF280D, PSMA6, RRAGD, MED8, BRINP2,
ZNF436, GPAT3, MEOX1, ZDHHC9, CDON, BRI3, PRRG1, DCDC2, REEP3, UQCR11, DNAJC3, SPANXN1, PET117, SMARCC2, NUDT3, KIAA1671, FBLN1, MID2, RPS10-NUDT3, PECR, ARHGEF40, BHMT, FANCI, SH3RF2, RASL12,
CCSAP, RPL36A-HNRNPH2, DYNC1LI1, DIPK2B, FRY, INPP5D, SRGAP2, LCOR, TMEM87A, TINF2, CDH10, BIVM, AIPL1, NECAP2, CR1, L3MBTL4, KCNG4

Set: hsa-miR-4448
Link: http://www.targetscan.org/cgi-bin/targetscan/vert_70/targetscan.cgi?mirg=hsa-miR-4448
